Organism: Homo sapiens
Source: Probes & Drugs

Targets (26):
- AASDHPPT (aminoadipate-semialdehyde dehydrogenase-phosphopantetheinyl transferase): biochemical pActivity 4.9
- ABCG2 (ATP binding cassette subfamily G member 2 (JR blood group)): biochemical pActivity 5.5
- ALDH1A1 (aldehyde dehydrogenase 1 family member A1): biochemical pActivity 4.4
- AQP4 (aquaporin 4): cellular pActivity 5.0
- CA1 (carbonic anhydrase 1): biochemical pActivity 7.21
- CA12 (carbonic anhydrase 12): biochemical pActivity 6.58
- CA13 (carbonic anhydrase 13): biochemical pActivity 6.26
- CA14 (carbonic anhydrase 14): biochemical pActivity 7.28
- CA2 (carbonic anhydrase 2): inhibitor; biochemical pActivity 6.7
- CA4 (carbonic anhydrase 4): biochemical pActivity 6.25
- CA5A (carbonic anhydrase 5A): biochemical pActivity 6.3
- CA5B (carbonic anhydrase 5B): biochemical pActivity 6.49
- CA6 (carbonic anhydrase 6): biochemical pActivity 6.64
- CA7 (carbonic anhydrase 7): biochemical pActivity 6.29
- CA9 (carbonic anhydrase 9): biochemical pActivity 6.38
- CISD1 (CDGSH iron sulfur domain 1): biochemical pActivity 4.28
- GABRA6 (gamma-aminobutyric acid type A receptor subunit alpha6): antagonist
- GPR35 (G protein-coupled receptor 35): agonist; biochemical pActivity 5.42; cellular pActivity 5.22
- HSD11B1 (hydroxysteroid 11-beta dehydrogenase 1): cellular pActivity 5.42
- HTR1A (5-hydroxytryptamine receptor 1A): cellular pActivity 4.31
- PTGS1 (prostaglandin-endoperoxide synthase 1): biochemical pActivity 4.75
- SLC10A1 (solute carrier family 10 member 1): cellular pActivity 4.82
- SLC12A1 (solute carrier family 12 member 1): inhibitor; biochemical pActivity 5.15; drug target
- SLC12A2 (solute carrier family 12 member 2): inhibitor; biochemical pActivity 5.13
- SLC22A6 (solute carrier family 22 member 6): cellular pActivity 5.02
- SLCO2A1 (solute carrier organic anion transporter family member 2A1): cellular pActivity 4.33

Compound: FUROSEMIDE
